Organism: Homo sapiens
Source: Harmonizome
Protein domains predicted for gene products based on sequence similarity to known domain signatures

KIAA2013 (Protein of unknown function DUF2152)
KMT2A, KMT2B (Methyltransferase, trithorax)
STX1A, STX1B (Syntaxin 1)
CCDC93 (Protein of unknown function DUF2037)
TLR3 (Toll-like receptor 3)
CCZ1B (Protein of unknown function DUF1712, fungi)
ALOX12, ALOX12B, ALOX15, ALOX15B, ALOX5, ALOXE3 (Lipoxygenase)
MIMS2, MIMS1 (Domain of unknown function DUF1279)
DEMA1 (Protein of unknown function DUF4642)
DESI1, DESI2 (PPPDE putative peptidase domain)
AK9 (YHS domain)
PET100 (Protein of unknown function DUF2346)
TLR2 (Toll-like receptor 2)
SANBR (Protein of unknown function DUF3342)
ME1, ME2, ME3 (Malic oxidoreductase)
CIAO2A, CIAO2B (Domain of unknown function DUF59)
BORCS6 (Protein of unknown function DUF2365)
GNRH1, GNRH2 (Gonadoliberin I)
TMEM229B (Protein of unknown function DUF1113, TMEM229)
GAS1, GFRA1, GFRA2, GFRA3, GFRA4, GFRAL (GDNF/GAS1)
NASP (Tetratricopeptide, SHNi-TPR domain)
DPY19L4 (Probable C-mannosyltransferase DPY19L4)
SSRP1, SUPT16H (Domain of unknown function DUF1747)
CRISP1, CRISP2, CRISP3, MFAP2, MMP23B (ShKT domain)
DGCR6L, LOC102724770 (DiGeorge syndrome critical 6)
APLNR (Apelin receptor, C-terminal)
CCR5 (CC chemokine receptor 5)
SHC2 (SHC-transforming protein 2)
AVPR2 (Vasopressin V2 receptor)
LINS1 (Protein Lines)

Collection: InterPro Predicted Protein Domain Annotations
